# Charcot-Marie-Tooth disease type 4H

Organism: Mus musculus
Source: Alliance of Genome Resources disease annotations
Evidence codes: IEA electronic annotation; TAS traceable author statement

A Charcot-Marie-Tooth disease type 4 that has material basis in mutations in the gene encoding frabin (FGD4).

Associated genes (5):
- Fgd1 (FYVE, RhoGEF and PH domain containing 1): implicated via orthology, IEA based on exc-5 (Cel)
- Fgd2 (FYVE, RhoGEF and PH domain containing 2): implicated via orthology, IEA based on exc-5 (Cel)
- Fgd3 (FYVE, RhoGEF and PH domain containing 3): implicated via orthology, IEA based on exc-5 (Cel)
- Fgd4 (FYVE, RhoGEF and PH domain containing 4): implicated, TAS (Fgd4<tm1.1Ics>) PMID:23171661 | implicated via orthology, IEA based on FGD4 (Hsa), exc-5 (Cel)
- Fgd6 (FYVE, RhoGEF and PH domain containing 6): implicated via orthology, IEA based on exc-5 (Cel)

Identifier: DOID:0110192
Synonyms: Charcot-Marie-Tooth disease, autosomal recessive, type 4H; Charcot-Marie-Tooth disease, demyelinating, autosomal recessive, type 4H; Charcot-Marie-Tooth disease, demyelinating, type 4H; Charcot-Marie-Tooth neuropathy, type 4H; CMT4H; FGD4-RELATED CONDITION
Parent terms: is a Charcot-Marie-Tooth disease type 4; is a autosomal recessive disease
